# Postpiriform transition area, layers 2

Organism: Mus musculus
Source: Enrichr library Allen Brain Atlas
Set type: genes expressed above or below the brain average in a brain structure
Resource: http://www.brain-map.org/

Up-regulated or higher (301):
Ccdc59, Neurl3, Smoc1, Slc10a7, Cnga4, E2f3, Gstm2, Mip, Hoxc6, Smpd4, Cep152, Mdk, Gmpr2, Hoxd4, Ccdc54, Cd209a, Ccdc148, Clrn3, Atg10, Cox6b2, Elk1, Sass6, Pts, Asf1b, Zfp346,
Ssh1, Med20, Ubiad1, Rexo2, Mstn, Ptpn23, Rpusd4, Myrip, Sh3bp1, Tmc6, Hmbs, C4ORF26, Gstk1, Hipk4, Antxr2, Dtymk, Gpr61, Filip1, Vil1, Ntsr1, Prkcz, Htr4, Tlr1, Wdr72, Dnajb12,
Nlrp4e, Pibf1, Kctd14, Prpf39, Sp7, Anapc7, Eif2ak3, Arf6, Rgs3, C1ORF174, Ypel1, Rhpn1, Zbtb34, Vps37a, Gnpnat1, Itga2b, Ccdc39, Wdr18, Ly96, Angptl7, Fbxl6, Rnf130, Fgl1, Sun5, Nlrp5,
Nkain2, Cyba, Tpp1, Pold4, Man1b1, Ppp1r15b, Brdt, Luzp2, Atg12, Tas2r142-ps5, Rab43, Nvl, Irx6, Samd4b, Arsa, Pde11a, Mapk3, Sh3bp4, Kcnc4, Zbtb40, Gins4, Hesx1, Fsd2, Traf7, Sox12,
Gpr45, Crk, ZNF226, Slc35a4, Adgrl2, KIAA0020, Fstl3, Garin5a, Rfx7, Ankrd26, Hsh2d, Adgrg2, Pkig, Slc26a8, Clic5, Cbr1, Lhx2, Dcbld2, Gins3, Lima1, Riox2, Wwtr1, Shisal2b, Myo1h, Slc17a4,
Abtb1, Hic1, Heatr1, Ssr3, Cavin2, Krt28, Lhfpl1, Trh, Wdr33, Tgfb3, Abhd16a, Slc16a14, Trim56, Bccip, Uevld, Ipo13, Commd10, Npbwr1, Spata24, Lat2, ZNF280B, Ptprk, Lpar4, Aasdh, Txk,
Tapbp, Qtrt1, Plcz1, Bop1, Hspa14, Tmem247, Mrps33, Hsd3b1, Ptx3, Prdm10, Nectin1, Ocrl, Mapk14, Thra, Avpr1a, Yju2, Pitx2, Podnl1, Gpr156, Kctd4, Abhd14b, Cyp8b1, Sstr1, Mrpl44, Zc3h12a,
Mybph, Fam149b, Maco1, Rnd3, Slc19a2, Akirin1, Fuca2, Ddi2, Mfsd2a, Ptcra, Lars2, Sec16a, Mdc1, Acot12, Pde6d, Ccdc182, Slitrk5, Vangl2, Artn, Ucma, Scn4a, Pard3b, Six1, Tfpt, Ccdc70,
Pik3ap1, Lime1, Cln6, Nap1l4, Grpr, Stn1, Chek1, Ftsj3, Mapk7, Xpo7, Tarm1, Entr1, Dok2, Hsd17b13, Il20ra, C21ORF2, Rabep2, Zhx1, Dnajc16, Hsd3b7, Foxj3, Pth2r, Rnps1, Klhl14, Cetn3,
Ptpn6, Ccdc57, Mep1a, Cdkn2b, ZNF665, Mcrip2, Kansl1l, Stx11, Ush1c, Rpl3l, Barx2, C7ORF34, Atoh8, Slc25a35, Dap, Rps6kl1, Osbpl6, Pax9, Msc, A1cf, Sox6, Ppp1r9b, Slc9a4, Spag11b, Cdyl,
Ucp1, Rassf7, Yeats2, Tnni3, Dr1, Ptges3l, Rfx3, Fnbp4, Irgc, Efna1, Slc34a2, MORC2, Mdfic, Uimc1, Prelid2, Topors, Gpr85, Astl, Mkln1, Ffar2, Rps7, Rab19, Ebna1bp2, Btla, Snx24,
Hspa1l, Stk40, Dsc3, Patz1, Usp10, Cd68, Dmwd, Ankrd49, Marchf4, Ets1, Ctf1, Gpr62, Aipl1, Ralb, Ppox, Acvr2a, Myh3, Cables1, Cnih3, Zdhhc1, Pcdhb14, Hand1, Tas2r139, Scnn1a, Mamstr,
E2f2

Down-regulated or lower (300):
A4galt, Abcb10, Acbd3, Acrv1, Adgrb3, Ahcy, Ahnak, Aldh9a1, Alpi, Ambn, Ampd3, Ankmy1, Ankrd24, Ankrd55, Anxa5, Ap2a1, Arhgap19, Arhgef40, Arl3, Arrdc5, Aspa, Atad5, Awat2, Bcl6b, Bean1,
Bend3, Bsnd, C11ORF52, C11ORF65, C14ORF119, C1galt1c1, C1ORF50, C3ORF20, C9ORF152, Cacna2d2, Carmil1, Cbx3, Ccl11, Ccndbp1, Cct8, Cd82, Cdc37l1, Cdhr4, Ceacam19, Cenpf, Cenpo, Cep63, Chchd10, Chchd3, Ckap2l,
Ckb, CLCA4, Cldn11, Cldn22, Cldnd2, Cma1, Cmpk2, Copa, Cox7a1, Cpeb2, Cpsf1, Cryab, Csf1, CSHL1, Csrp1, Ctdsp2, Ctnna1, Cyp11a1, CYP4F8, Cyp51, Daam1, Dbr1, Ddr1, Ddx28, Ddx52,
Dennd4b, Dhrs13, Dnajc5b, Dnmt1, Dnmt3b, Dock11, Dpep2, Dynlt5, Endog, Enpp4, Ergic2, Fads6, FAM127A, Fam184a, Fbxo28, Fbxo33, Fchsd1, Fibp, Fitm1, Fndc5, Fnta, Foxr1, Frs3, Gab1, Gabrg3,
Gemin7, Glra1, Gnb3, Golgb1, Gsn, Gstz1, Hadhb, Hcn3, Hdac2, Higd1a, HIST2H3A, Htr2b, Iah1, Idh1, Idh2, Igf2bp1, Il15ra, Il5, Immp2l, Ints7, Iqsec3, Itgad, Itm2a, Kcnj10, KIAA1217,
Klk6, Kpna7, Kremen2, Ldb1, Lif, Lilrb4a, Lingo4, Lipa, Loxl4, Lpar1, Lpo, Lrrc10b, Lrrtm2, Lynx1, MAGEA11, Manba, Map2k6, Marchf3, Mast1, Mefv, MMP23B, Mobp, Mog, Morn2, Mrps11,
Ms4a3, Mag, Mxd3, Myo15a, Naa30, Nbas, Ncoa4, Ndufa1, Neurl2, Nfib, Nipal4, Nog, Nova1, Nr5a1, Nrip2, Nt5c3, Ntn4, Nup58, Opalin, Or1m1, OR3A3, Or4d5, Or4k2, Or6f1, Or8i2,
Ormdl1, Ovch2, Paqr6, Paqr7, Pbld1, Pcbd1, Pcdhb2, Pcyt1a, Pex13, Pex7, Pgap6, Pgm3, Phactr3, Phactr4, Pheta2, Pip4p2, Pknox1, Plcb4, Pld5, Plekhb1, Plin4, Plod1, Plp2, Pnma3, Pnpla5,
Ppie, Ppp1r14a, Ppp2r3a, Mbp, Prom1, Prpsap2, Psat1, Ptar1, Ptgds, Qdpr, Rab11a, Rab20, Rab31, Rab3il1, Rai1, Ranbp6, Rarres2, Rbl2, Rbm27, Rbms1, Rcan2, Rhbdd2, Rnaseh2c, Rpl14, Rpn2,
Rps14, S100a3, Scn7a, Scrn2, Scrt2, Septin7, Aig1, Sfswap, Shc1, Shd, Shroom4, Slc11a2, Slc12a3, Slc1a7, Slc25a15, Slc26a6, Slc28a3, Slc34a1, Slc35e1, Slc35e4, Slc37a2, Slc38a2, Slc44a1, Slc5a8, Slc6a2,
Slc9a8, Spag8, Spast, Spice1, Spopl, Stag2, Steap3, Sv2a, Tagln3, TAS2R10, TAS2R41, Tbx2, Tcp11x2, Tdrd1, Tent5a, Tfap4, Them5, Tmem239, Tmx3, Tnf, Tnfsf14, Tnn, Tomm20, Tor1b, Treml2,
Trex2, Trim50, TRIM6-TRIM34, Trim9, Trnt1, Tsc22d3, Tspan2, Ttc27, Ttyh2, Ube2u, Ugt8a, Uqcr10, Usp42, Usp54, Utf1, Vcl, Wdfy4, Zbtb49, Zfhx4, Zfp30, Zfp560, Zic3, ZNF251, ZNF444, Zswim2
